PMC2876151 F7
Homo sapiens, Enrichr library PFOCR Pathways 2023

Study: PMC2876151
Set type: genes read from a pathway figure of a published paper
Resource: https://pfocr.wikipathways.org/

Genes (9):
- CDC20 (cell division cycle 20)
- CDK1 (cyclin dependent kinase 1)
- DNA2 (DNA replication helicase/nuclease 2)
- MRC1 (mannose receptor C-type 1)
- MRE11 (MRE11 double strand break repair nuclease)
- RFC2 (replication factor C subunit 2)
- RFC3 (replication factor C subunit 3)
- RFC4 (replication factor C subunit 4)
- RFC5 (replication factor C subunit 5)
